Al-Raqad syndrome
Homo sapiens, GenCC gene-disease validity submissions

Identifier: MONDO:0014648

Genes (1):
- DCPS (decapping enzyme, scavenger): moderate (autosomal recessive, Ambry Genetics); strong (autosomal recessive, Labcorp Genetics (formerly Invitae)) PMID:25701870 PMID:25712129; strong (autosomal recessive, PanelApp Australia) PMID:25701870 PMID:25712129
